Organism: Homo sapiens
Source: miEAA, miRPathDB GO Molecular function mature

microRNAs (1):
hsa-miR-370-3p

microRNA set: phosphatidylethanolamine binding
